# ZFP82

Organism: Homo sapiens
Source: Harmonizome dataset Pathway Commons Protein-Protein Interactions
Set type: interacting protein
Association: protein-protein associations from low-throughput or high-throughput protein-protein interaction data
Measurement: association by data aggregation

ZFP82 zinc finger protein.  (NCBI Entrez Gene Database, 284406)

Genes (83):
- TRIM28 (tripartite motif containing 28)
- EHMT1 (euchromatic histone lysine methyltransferase 1)
- PPP2CA (protein phosphatase 2 catalytic subunit alpha)
- ZNF227 (zinc finger protein 227)
- PPP2R5E (protein phosphatase 2 regulatory subunit B'epsilon)
- MAU2 (MAU2 sister chromatid cohesion factor)
- LRIF1 (ligand dependent nuclear receptor interacting factor 1)
- RPL26 (ribosomal protein L26)
- BCL7A (BAF chromatin remodeling complex subunit BCL7A)
- ZNF264 (zinc finger protein 264)
- ZNF462 (zinc finger protein 462)
- RBBP7 (RB binding protein 7, chromatin remodeling factor)
- PMF1 (polyamine modulated factor 1)
- ZNF274 (zinc finger protein 274)
- ZNF689 (zinc finger protein 689)
- SUV39H2 (SUV39H2 histone lysine methyltransferase)
- CBX3 (chromobox 3)
- ZNF724 (zinc finger protein 724)
- ZNF280D (zinc finger protein 280D)
- SMARCA2 (SWI/SNF related BAF chromatin remodeling complex subunit ATPase 2)
- WIZ (WIZ zinc finger)
- ZNF569 (zinc finger protein 569)
- EHMT2 (euchromatic histone lysine methyltransferase 2)
- IPO8 (importin 8)
- RPL5 (ribosomal protein L5)
- ZNF324 (zinc finger protein 324)
- CHAF1B (chromatin assembly factor 1 subunit B)
- ZNF829 (zinc finger protein 829)
- SCAI (suppressor of cancer cell invasion)
- ZNF568 (zinc finger protein 568)
- PRR14 (proline rich 14)
- MAP7D3 (MAP7 domain containing 3)
- ZNF649 (zinc finger protein 649)
- RLF (RLF zinc finger)
- NSL1 (NSL1 component of MIS12 kinetochore complex)
- ZNF764 (zinc finger protein 764)
- PPP2CB (protein phosphatase 2 catalytic subunit beta)
- CHAMP1 (chromosome alignment maintaining phosphoprotein 1)
- TIMM50 (translocase of inner mitochondrial membrane 50)
- INCENP (inner centromere protein)
- ZNF585B (zinc finger protein 585B)
- DSN1 (DSN1 component of MIS12 kinetochore complex)
- ZNF483 (zinc finger protein 483)
- KPNA2 (karyopherin subunit alpha 2)
- ZNF8 (zinc finger protein 8)
- CDCA8 (cell division cycle associated 8)
- ZNF518A (zinc finger protein 518A)
- ZNF566 (zinc finger protein 566)
- ZNF585A (zinc finger protein 585A)
- AURKB (aurora kinase B)
- SMARCA4 (SWI/SNF related BAF chromatin remodeling complex subunit ATPase 4)
- SUV39H1 (SUV39H1 histone lysine methyltransferase)
- SENP7 (SUMO specific peptidase 7)
- CBX1 (chromobox 1)
- ZNF773 (zinc finger protein 773)
- KPNA3 (karyopherin subunit alpha 3)
- NIPBL (NIPBL cohesin loading factor)
- MIS12 (MIS12 kinetochore complex component)
- ZNF195 (zinc finger protein 195)
- ZNF460 (zinc finger protein 460)
- ZNF625 (zinc finger protein 625)
- ZMYM3 (zinc finger MYM-type containing 3)
- ZNF620 (zinc finger protein 620)
- ZNF688 (zinc finger protein 688)
- SGO1 (shugoshin 1)
- RPL26L1 (ribosomal protein L26 like 1)
- ADNP (activity dependent neuroprotector homeobox)
- ZNF324B (zinc finger protein 324B)
- ACTL6A (actin like 6A)
- CBX5 (chromobox 5)
- ZNF552 (zinc finger protein 552)
- NARF (nuclear prelamin A recognition factor)
- RBBP4 (RB binding protein 4, chromatin remodeling factor)
- ZNF747 (zinc finger protein 747)
- AHDC1 (AT-hook DNA binding motif containing 1)
- PPP2R5A (protein phosphatase 2 regulatory subunit B'alpha)
- CHAF1A (chromatin assembly factor 1 subunit A)
- ZNF302 (zinc finger protein 302)
- POGZ (pogo transposable element derived with ZNF domain)
- ZFP1 (ZFP1 zinc finger protein)
- KPNA4 (karyopherin subunit alpha 4)
- ZNF45 (zinc finger protein 45)
- SUZ12 (SUZ12 polycomb repressive complex 2 subunit)

Link: http://www.ncbi.nlm.nih.gov/gene/284406
